Organism: Rattus norvegicus
Source: Gene Ontology annotations
Aspect: biological process
Evidence codes: IDA direct assay; IMP mutant phenotype

Genes annotated directly (2):
- Ccl5 (C-C motif chemokine ligand 5): involved in, IDA PMID:10477596
- Klhl41 (kelch-like family member 41): involved in, IMP PMID:10713668

Further genes annotated to more specific terms (1):
Srgap2

GO term: pseudopodium assembly
The assembly of a pseudopodium by rearrangement of the actin cytoskeleton and overlying membrane.
Identifier: GO:0031269
Synonyms: pseudopodium extension
Parent terms: is a pseudopodium organization; is a plasma membrane bounded cell projection assembly
Child terms with annotated genes: extension of a leading process involved in cell motility in cerebral cortex radial glia guided migration (1)
